positive regulation of cell volume
Mus musculus, Gene Ontology annotations

Any process that increases cell volume.

Identifier: GO:0045795
Parent terms: is a cell volume homeostasis
Aspect: biological process
Evidence codes: ISO sequence orthology

Genes annotated directly (1):
- Slc12a2 (solute carrier family 12, member 2): involved in, ISO
